Blue diaper syndrome
Homo sapiens, Enrichr library Rare Diseases AutoRIF ARCHS4 Predictions

Set type: genes associated with a disease
Resource: https://amp.pharm.mssm.edu/geneshot/

Genes (200):
ABCC8 ABCD1 ACP5 ACVR1C ADA2 ADAP2 ADCYAP1 ADGRE2 AIF1 ALDH16A1 AMDHD2 AMPD3 ANXA7 AP1B1 AP5B1 ARPC1B ARPC4 ASF1B ATP2A3 ATP6V1B2 BCL3 C1QA C1QC C3AR1 C5AR1
CAPG CASR CCR1 CD14 CD163 CD68 CD84 CD99 CEBPB CFC1 CFC1B CHGB CIROZ CMKLR1 CPE CREG1 CRYBA2 CSF1R CSTB CTBS CTSA CTSB CTSD CTSL CTSZ
CXCL16 CYBA CYTH4 DNAJC4 ELAPOR1 ELL2 EMILIN2 ERO1B FAM174B FCER1G FCGRT FERMT3 FLVCR2 FOLR2 FPR3 FTL FUCA1 G6PC2 GAA GAD2 GBA1 GCG GCH1 GCK GM2A
GNS GPR137B GPR84 GRAMD1A GRN HADH HCK HEXA HEXB HK3 HMOX1 IAPP IFI30 IFNGR2 INS IQCF1 IRF5 ITGAM ITGAX KCNK13 KCNK16 LAIR1 LAMP1 LAPTM5 LGALS9
LGMN LILRA6 LILRB1 LILRB2 LILRB4 LILRB5 MAFA MAFB MAFG MAN2B1 MAPK13 MAST3 MCOLN1 METRNL MFSD1 MGAT1 MMP19 MMP9 MNX1 MOB1B MRC1 MREG MSC NCF2 NCF4
NCKAP1L NINJ1 NKX2-2 NPC2 NPL NR1H3 OSCAR P2RY6 PARM1 PARVB PARVG PCSK2 PDX1 PFKFB2 PIK3R5 PILRA PLA2G7 PLAUR PLEKHO2 PRKCD PSAP PTPRN QPCT RAB7B RAP1GAP2
RASA4B RIN2 RNASE1 RNASEK RNF19B SCG3 SCG5 SCGN SGPP2 SIGLEC1 SIGLEC9 SLAMF8 SLC15A3 SLC2A6 SLC30A8 SLC43A2 SLC6A6 SLC7A2 SPI1 SQOR SRXN1 SSR4 STAB1 STXBP2 SUSD6
TBXAS1 TICAM1 TLR2 TMED6 TMEM127 TMEM51 TMEM59 TNFRSF1B TNFSF13 TOM1 TPD52 TPP1 TREM2 TRPM2 TSPAN33 TTC39A TTR TYMP TYROBP UCN3 UNC93B1 VASP VSIG4 WNT4 ZMYND15
